Organism: Homo sapiens
Source: miEAA, miRBase Seed family mature

microRNAs (2):
hsa-miR-208a-3p, hsa-miR-208b-3p

microRNA set: UAAGACG
